Set: Cytotoxic T cell_Breast_Human
Species: Homo sapiens
Database: Harmonizome dataset CellMarker Gene-Cell Type Associations
Description: Cytotoxic T cell cell from Breast tissue from Human (CL_0000910) (CellMarker)
Set type: cell type
Association: gene-cell type associations by data aggregation
Measurement: association by data aggregation

Genes (14):
- VIM (vimentin)
- CD2 (CD2 molecule)
- CD3G (CD3 gamma subunit of T-cell receptor complex)
- CD3E (CD3 epsilon subunit of T-cell receptor complex)
- PRF1 (perforin 1)
- PTPRC (protein tyrosine phosphatase receptor type C)
- CD3D (CD3 delta subunit of T-cell receptor complex)
- GZMA (granzyme A)
- GZMB (granzyme B)
- CD8A (CD8 subunit alpha)
- LAPTM5 (lysosomal protein transmembrane 5)
- NKG7 (natural killer cell granule protein 7)
- CD28 (CD28 molecule)
- IL2RA (interleukin 2 receptor subunit alpha)
